Organism: Homo sapiens
Source: Harmonizome dataset DISEASES Text-mining Gene-Disease Association Evidence Scores
Set type: disease
Association: gene-disease associations from automated text-mining of biomedical literature
Measurement: association by text-mining

Genes (16):
XPO4, HES2, DCLRE1C, CCNA2, TGM2, XPA, PAX6, CYP2B6, CD68, CYP2E1, ERCC2, PCNA, MUC5B, CYP1A1, LDLR, TP53

Gene set: pinguecula
